Organism: Mus musculus
Source: miEAA, GO Annotations indirect mature

microRNAs (194):
mmu-let-7b-5p, mmu-miR-101a-3p, mmu-miR-103-3p, mmu-miR-10a-5p, mmu-miR-10b-5p, mmu-miR-1187, mmu-miR-1195, mmu-miR-1199-5p, mmu-miR-122-5p, mmu-miR-124-3p, mmu-miR-1264-3p, mmu-miR-126a-3p, mmu-miR-128-3p, mmu-miR-129-5p, mmu-miR-133a-3p, mmu-miR-136-5p, mmu-miR-139-5p, mmu-miR-144-3p, mmu-miR-145a-5p, mmu-miR-146a-5p, mmu-miR-148a-3p, mmu-miR-149-5p, mmu-miR-150-5p, mmu-miR-152-3p, mmu-miR-155-5p,
mmu-miR-15a-5p, mmu-miR-17-5p, mmu-miR-181a-5p, mmu-miR-181c-3p, mmu-miR-182-5p, mmu-miR-1839-3p, mmu-miR-185-5p, mmu-miR-186-5p, mmu-miR-1894-3p, mmu-miR-18a-5p, mmu-miR-1903, mmu-miR-1906, mmu-miR-192-5p, mmu-miR-1931, mmu-miR-1952, mmu-miR-1970, mmu-miR-199a-3p, mmu-miR-199a-5p, mmu-miR-19a-3p, mmu-miR-19b-3p, mmu-miR-1a-3p, mmu-miR-204-5p, mmu-miR-205-5p, mmu-miR-206-3p, mmu-miR-208a-5p,
mmu-miR-20a-5p, mmu-miR-211-5p, mmu-miR-214-3p, mmu-miR-215-5p, mmu-miR-216a-5p, mmu-miR-217-5p, mmu-miR-21a-5p, mmu-miR-223-3p, mmu-miR-23a-3p, mmu-miR-23a-5p, mmu-miR-24-2-5p, mmu-miR-24-3p, mmu-miR-25-3p, mmu-miR-26a-5p, mmu-miR-26b-5p, mmu-miR-27a-3p, mmu-miR-27a-5p, mmu-miR-27b-3p, mmu-miR-296-3p, mmu-miR-297a-5p, mmu-miR-298-5p, mmu-miR-29a-3p, mmu-miR-29b-1-5p, mmu-miR-29b-3p, mmu-miR-29c-3p,
mmu-miR-301a-3p, mmu-miR-301b-3p, mmu-miR-3089-5p, mmu-miR-3095-5p, mmu-miR-30e-5p, mmu-miR-3110-5p, mmu-miR-32-5p, mmu-miR-324-3p, mmu-miR-327, mmu-miR-329-3p, mmu-miR-335-3p, mmu-miR-335-5p, mmu-miR-338-3p, mmu-miR-339-5p, mmu-miR-340-5p, mmu-miR-342-3p, mmu-miR-342-5p, mmu-miR-344d-3p, mmu-miR-344e-3p, mmu-miR-3471, mmu-miR-3473a, mmu-miR-3473c, mmu-miR-3473d, mmu-miR-34a-5p, mmu-miR-34b-5p,
mmu-miR-34c-5p, mmu-miR-362-3p, mmu-miR-362-5p, mmu-miR-363-3p, mmu-miR-365-3p, mmu-miR-367-3p, mmu-miR-369-3p, mmu-miR-374b-5p, mmu-miR-374c-5p, mmu-miR-375-3p, mmu-miR-376c-3p, mmu-miR-377-3p, mmu-miR-381-3p, mmu-miR-410-3p, mmu-miR-425-5p, mmu-miR-449a-5p, mmu-miR-449b, mmu-miR-449c-5p, mmu-miR-451a, mmu-miR-466a-5p, mmu-miR-466b-3p, mmu-miR-466c-3p, mmu-miR-466d-5p, mmu-miR-466e-5p, mmu-miR-466f,
mmu-miR-466f-3p, mmu-miR-466f-5p, mmu-miR-466h-5p, mmu-miR-466i-3p, mmu-miR-466i-5p, mmu-miR-466j, mmu-miR-466k, mmu-miR-466l-3p, mmu-miR-466l-5p, mmu-miR-466m-3p, mmu-miR-466m-5p, mmu-miR-466n-3p, mmu-miR-466n-5p, mmu-miR-466o-3p, mmu-miR-466p-3p, mmu-miR-466p-5p, mmu-miR-466q, mmu-miR-467e-5p, mmu-miR-467f, mmu-miR-467h, mmu-miR-486a-5p, mmu-miR-491-5p, mmu-miR-494-3p, mmu-miR-499-5p, mmu-miR-500-3p,
mmu-miR-501-3p, mmu-miR-503-5p, mmu-miR-5101, mmu-miR-5104, mmu-miR-5107-5p, mmu-miR-511-3p, mmu-miR-5125, mmu-miR-539-3p, mmu-miR-541-5p, mmu-miR-568, mmu-miR-590-5p, mmu-miR-599, mmu-miR-665-3p, mmu-miR-669c-3p, mmu-miR-669f-3p, mmu-miR-669m-5p, mmu-miR-674-5p, mmu-miR-677-5p, mmu-miR-679-3p, mmu-miR-687, mmu-miR-694, mmu-miR-696, mmu-miR-7001-3p, mmu-miR-706, mmu-miR-709,
mmu-miR-741-3p, mmu-miR-758-3p, mmu-miR-761, mmu-miR-7a-5p, mmu-miR-7b-5p, mmu-miR-804, mmu-miR-873a-5p, mmu-miR-876-5p, mmu-miR-881-3p, mmu-miR-882, mmu-miR-883a-3p, mmu-miR-883a-5p, mmu-miR-883b-3p, mmu-miR-883b-5p, mmu-miR-9-5p, mmu-miR-92a-3p, mmu-miR-92b-3p, mmu-miR-96-3p, mmu-miR-96-5p

microRNA set: cellular response to insulin stimulus (GO:0032869)
